Organism: Xenopus tropicalis
Source: Gene Ontology annotations
Aspect: biological process
Evidence codes: IBA biological aspect of ancestor; IEA electronic annotation

Genes annotated directly (3):
- slc7a11 (solute carrier family 7 member 11): acts upstream of or within, IEA
- ctns (cystinosin, lysosomal cystine transporter): acts upstream of or within, IEA | involved in, IBA
- slc7a9 (solute carrier family 7 (amino acid transporter light chain, bo,+ system), member 9): involved in, IBA

GO term: L-cystine transport
The directed movement of L-cystine (also known as dicysteine) into, out of or within a cell, or between cells, by means of some agent such as a transporter or pore.
Identifier: GO:0015811
Parent terms: is a sulfur amino acid transport; is a neutral amino acid transport; is a L-amino acid transport; is a modified amino acid transport
